Pulmonary Sclerosing Hemangioma
Homo sapiens, Harmonizome dataset DisGeNET Gene-Disease Associations

Link: https://www.disgenet.org/browser/0/1/0/C1334455
Set type: disease
Association: gene-disease associations curated from genetic association studies
Measurement: genetic association by data aggregation from genome-wide association and other genetic association studies

Genes (32):
- ACTB (actin beta)
- AKT1 (AKT serine/threonine kinase 1)
- AR (androgen receptor)
- ARHGEF2 (Rho/Rac guanine nucleotide exchange factor 2)
- ARMH1 (armadillo like helical domain containing 1)
- BRAF (B-Raf proto-oncogene, serine/threonine kinase)
- CD34 (CD34 molecule)
- CDKN2A (cyclin dependent kinase inhibitor 2A)
- CEACAM5 (CEA cell adhesion molecule 5)
- CTNNB1 (catenin beta 1)
- EBNA1BP2 (EBNA1 binding protein 2)
- ESR2 (estrogen receptor 2)
- IL9 (interleukin 9)
- KRAS (KRas proto-oncogene, GTPase)
- LANCL1 (LanC like glutathione S-transferase 1)
- MAPK1 (mitogen-activated protein kinase 1)
- MMP9 (matrix metallopeptidase 9)
- NKX2-1 (NK2 homeobox 1)
- PSMD7 (proteasome 26S subunit, non-ATPase 7)
- PTEN (phosphatase and tensin homolog)
- RABEPK (Rab9 effector protein with kelch motifs)
- RASSF1 (Ras association domain family member 1)
- RPSA (ribosomal protein SA)
- S100A1 (S100 calcium binding protein A1)
- S100B (S100 calcium binding protein B)
- SFTPB (surfactant protein B)
- SMUG1 (single-strand-selective monofunctional uracil-DNA glycosylase 1)
- STK11 (serine/threonine kinase 11)
- TP53 (tumor protein p53)
- TP63 (tumor protein p63)
- TTF1 (transcription termination factor 1)
- TUBA1A (tubulin alpha 1a)
